microRNA set: mir-4738
Organism: Homo sapiens
Source: miEAA, miRBase Family precursor

microRNAs (1):
- hsa-mir-4738
